Gene list: tuberculoid leprosy
Species: Homo sapiens
Database: Harmonizome dataset DISEASES Text-mining Gene-Disease Association Evidence Scores
Description: A leprosy that results in one erythematous large plaque with well-defined borders that are elevated and that slope down into an atrophic center. (Human Disease Ontology, DOID_1025)
Set type: disease
Association: gene-disease associations from automated text-mining of biomedical literature
Measurement: association by text-mining

Genes (65):
- SDHD (succinate dehydrogenase complex subunit D)
- HLA-DRB1 (major histocompatibility complex, class II, DR beta 1)
- MLLT1 (MLLT1 super elongation complex subunit)
- NELFCD (negative elongation factor complex member C/D)
- SLAMF1 (signaling lymphocytic activation molecule family member 1)
- IL2 (interleukin 2)
- CD4 (CD4 molecule)
- IDH3G (isocitrate dehydrogenase (NAD(+)) 3 non-catalytic subunit gamma)
- IDH3A (isocitrate dehydrogenase (NAD(+)) 3 catalytic subunit alpha)
- IDH3B (isocitrate dehydrogenase (NAD(+)) 3 non-catalytic subunit beta)
- IL12RB2 (interleukin 12 receptor subunit beta 2)
- PKD2L1 (polycystin 2 like 1, transient receptor potential cation channel)
- CORO1A (coronin 1A)
- HLA-A (major histocompatibility complex, class I, A)
- CD79A (CD79a molecule)
- NEU2 (neuraminidase 2)
- BTNL2 (butyrophilin like 2)
- IL1B (interleukin 1 beta)
- LSR (lipolysis stimulated lipoprotein receptor)
- HLA-DRB4 (major histocompatibility complex, class II, DR beta 4)
- LYZ (lysozyme)
- LAMP3 (lysosome associated membrane protein 3)
- HSPE1 (heat shock protein family E (Hsp10) member 1)
- TNF (tumor necrosis factor)
- RORC (RAR related orphan receptor C)
- HLA-C (major histocompatibility complex, class I, C)
- S100A10 (S100 calcium binding protein A10)
- IL31 (interleukin 31)
- GNLY (granulysin)
- CD80 (CD80 molecule)
- IL10 (interleukin 10)
- CD68 (CD68 molecule)
- NDN (necdin, MAGE family member)
- FOXP3 (forkhead box P3)
- KIR2DL3 (killer cell immunoglobulin like receptor, two Ig domains and long cytoplasmic tail 3)
- CD83 (CD83 molecule)
- HLA-DQA1 (major histocompatibility complex, class II, DQ alpha 1)
- SLC11A1 (solute carrier family 11 member 1)
- HSPA4 (heat shock protein family A (Hsp70) member 4)
- KIR3DL2 (killer cell immunoglobulin like receptor, three Ig domains and long cytoplasmic tail 2)
- KIR2DL1 (killer cell immunoglobulin like receptor, two Ig domains and long cytoplasmic tail 1)
- IL2RA (interleukin 2 receptor subunit alpha)
- SHMT1 (serine hydroxymethyltransferase 1)
- CTLA4 (cytotoxic T-lymphocyte associated protein 4)
- CD86 (CD86 molecule)
- NT5C (5', 3'-nucleotidase, cytosolic)
- SLC25A16 (solute carrier family 25 member 16)
- LDHB (lactate dehydrogenase B)
- JPT1 (Jupiter microtubule associated homolog 1)
- CCR2 (C-C motif chemokine receptor 2)
- SLC35B4 (solute carrier family 35 member B4)
- IL22 (interleukin 22)
- STAT5A (signal transducer and activator of transcription 5A)
- GLO1 (glyoxalase I)
- CD7 (CD7 molecule)
- ICAM3 (intercellular adhesion molecule 3)
- CD209 (CD209 molecule)
- HLA-DQA2 (major histocompatibility complex, class II, DQ alpha 2)
- HSPD1 (heat shock protein family D (Hsp60) member 1)
- AMD1 (adenosylmethionine decarboxylase 1)
- ALB (albumin)
- CDSN (corneodesmosin)
- NDUFA5 (NADH:ubiquinone oxidoreductase subunit A5)
- LTF (lactotransferrin)
- GALC (galactosylceramidase)
